Organism: Homo sapiens
Source: Human Reference Atlas ASCT+B tables
Organ: allen brain
References: Siletti, Kimberly et al. 2022. "Transcriptomic diversity of cell types across the adult human brain." bioRxiv. https://doi.org/10.1101/2022.10.12.511898; https://doi.org/10.1101/2022.10.12.511898

Gene markers (4):
- RP11-191L9.4
- PDGFD (platelet derived growth factor D)
- LINC02263 (long independently transcribed non-coding RNA 2263)
- LINC02306 (long independently transcribed non-coding RNA 2306)

Cell type: ULIT_123, allen brain
Located in: cerebral cortex
